Organism: Homo sapiens
Source: Harmonizome dataset DisGeNET Gene-Disease Associations
Set type: disease
Association: gene-disease associations curated from genetic association studies
Measurement: genetic association by data aggregation from genome-wide association and other genetic association studies

Genes (8):
- CDKN2A (cyclin dependent kinase inhibitor 2A)
- CTNNB1 (catenin beta 1)
- DICER1 (dicer 1, ribonuclease III)
- EGFR (epidermal growth factor receptor)
- ERBB2 (erb-b2 receptor tyrosine kinase 2)
- MED12 (mediator complex subunit 12)
- S100A4 (S100 calcium binding protein A4)
- TP53 (tumor protein p53)

Set: Adenosarcoma
A carcinosarcoma that derives_from simultaneously or consecutively in mesodermal tissue and glandular epithelium. (Human Disease Ontology, DOID_1974)
Link: https://www.disgenet.org/browser/0/1/0/C0001442
